Organism: Homo sapiens
Source: DisGeNET, all sources
Class: Mental or Behavioral Dysfunction

Score 0.1 to 0.3 (6):
- GRN (granulin precursor)
- MECP2 (methyl-CpG binding protein 2)
- NAGLU (N-acetyl-alpha-glucosaminidase)
- DEAF1 (DEAF1 transcription factor)
- AUTS2 (activator of transcription and developmental regulator AUTS2)
- DNAJC19 (DnaJ heat shock protein family (Hsp40) member C19)

Disease: Repetitive compulsive behavior
UMLS: C1969697
